Organism: Mus musculus
Source: Alliance of Genome Resources disease annotations
Evidence codes: IEA electronic annotation; TAS traceable author statement

Associated genes (1):
- Whrn (whirlin): implicated, TAS (Whrn<wi>) PMID:14098314; TAS (Whrn<wi>) PMID:12124769; TAS (Whrn<wi>) PMID:5538400; 1 more | implicated via orthology, IEA based on WHRN (Hsa)

Disease: autosomal recessive nonsyndromic deafness 31
An autosomal recessive nonsyndromic deafness that is characterized by prelingual onset and has material basis in mutation in the WHRN gene on chromosome 9q32.
Identifier: DOID:0110490
Synonyms: autosomal recessive deafness 31; AUTOSOMAL RECESSIVE NONSYNDROMIC HEARING LOSS 31; DFNB31; Whirler, Mouse, Homolog Of; WHRN-RELATED DISORDERS
Parent terms: is a autosomal recessive nonsyndromic deafness
